Organism: Aspergillus nidulans FGSC A4
Source: Gene Ontology annotations
Aspect: biological process
Evidence codes: IBA biological aspect of ancestor; IEA electronic annotation

Genes annotated directly (4):
- ANIA_02988 (gamma-glutamylcyclotransferase): involved in, IEA
- glr1 (glutathione-disulfide reductase glrA): involved in, IBA; IEA
- ANIA_01826 (MBL fold metallo-hydrolase): involved in, IBA; IEA
- ANIA_03849 (putative 2-hydroxychromene-2-carboxylate isomerase): involved in, IBA; IEA

Genes annotated directly: involved in, IBA (9):
ANIA_00401, maiA, ANIA_06024, ANIA_10273, ANIA_03298, ANIA_06936, ANIA_10379, ANIA_02948, ANIA_05831

Further genes annotated to more specific terms (10):
- ANIA_10284
- ANIA_01092 (glutamine amidotransferase subunit DUG3)
- ANIA_03459 (metallodipeptidase)
- ANIA_08779 (uncharacterized protein)
- ANIA_10444 (gamma-glutamyltransferase)
- ANIA_02514 (putative gamma-cysteine synthetase regulatory subunit)
- ANIA_03972 (5-oxoprolinase)
- ANIA_03150 (glutamate--cysteine ligase)
- ANIA_01879 (glutamine amidotransferase subunit DUG2)
- ANIA_05652 (uncharacterized protein)

GO term: glutathione metabolic process
The chemical reactions and pathways involving glutathione, the tripeptide glutamylcysteinylglycine, which acts as a coenzyme for some enzymes and as an antioxidant in the protection of sulfhydryl groups in enzymes and other proteins; it has a specific role in the reduction of hydrogen peroxide (H2O2) and oxidized ascorbate, and it participates in the gamma-glutamyl cycle.
Identifier: GO:0006749
Synonyms: glutathione metabolism
Parent terms: is a modified amino acid metabolic process; is a sulfur compound metabolic process
Child terms with annotated genes: glutathione biosynthetic process (4); glutathione catabolic process (8)
